Fluazinam
Homo sapiens, DSigDB

Evidence: PubChem bioassay activity

Targets (11):
- AHR (aryl hydrocarbon receptor): AhR Potency (uM) 8.63492 uM; Potency 76.9588 uM
- EYA2 (EYA transcriptional coactivator and phosphatase 2): Potency 21.3349 uM
- VDR (vitamin D receptor): Potency 22.3872 uM
- AR (androgen receptor): Potency 0.8708 uM; Potency 8.6349 uM
- SMAD3 (SMAD family member 3): Potency 1.7783 uM
- CYP19A1 (cytochrome P450 family 19 subfamily A member 1): Potency 2.7306 uM
- PPARG (peroxisome proliferator activated receptor gamma): Ratio Potency (uM) 0.776062 uM
- TDP1 (tyrosyl-DNA phosphodiesterase 1): Potency 0.0251 uM; Potency 0.1 uM
- NR1H4 (nuclear receptor subfamily 1 group H member 4): Potency 25.1189 uM
- HSPB1 (heat shock protein family B (small) member 1): Ratio Potency (uM) 23.6173 uM
- ESR1 (estrogen receptor 1): Ratio Potency (uM) 45.3596 uM; Potency 48.9662 uM
